# Common cold

Organism: Homo sapiens
Source: Enrichr library Jensen DISEASES
Set type: genes associated with a disease
Resource: http://diseases.jensenlab.org/

Genes (42):
AOAH, BPIFA1, BPIFB2, CCL11, CCL26, CCL5, CCP110, CD4, CD79A, CDHR3, CFTR, CXCL8, CYSLTR1, DEFB4A, DEFB4B, FLNC, ICAM1, IL10, IL13, IL17A, IL1B, IL33, IL4, IL5, IL6,
MMP9, MPO, MS4A2, MUC5AC, MUC5B, MUC8, POSTN, PTGDR2, PTGS1, RARS1, RHNO1, RNASE3, SCGB1C1, TAS2R38, TLR2, TNF, TSLP
